OMIM Gene-Disease Associations
Organism: Homo sapiens
Source: Harmonizome
Disease- or phenotype-causing gene mutations for heritable human diseases or phenotypes curated from biomedical publications

## epilepsy, familial temporal lobe, 6
Genes: ETL6

## gigantism due to ghrf hypersecretion
Genes: GHRH

## cardiomyopathy, familial hypertrophic, 20
Genes: NEXN

## {pre-b-cell acute lymphoblastic leukemia}
Genes: BRCA2

## [bone mineral density qtl 15]
Genes: MIR2861

## ?abdominal obesity-metabolic syndrome 4
Genes: LIPE

## nephrotic syndrome, type 4
Genes: WT1

## deafness, autosomal dominant 58
Genes: DFNA58

## stuve-wiedemann syndrome/schwartz-jampel type 2 syndrome
Genes: LIFR

## apoa-i and apoc-iii deficiency, combined
Genes: APOA1

## heinz body anemias, beta-
Genes: HBB

## methemoglobinemias, beta-
Genes: HBB

## spastic paraplegia 15, autosomal recessive
Genes: ZFYVE26

## retinitis pigmentosa, y-linked
Genes: RPY

## [hemoglobin, high altitude adaptation]
Genes: EGLN1

## malignant melanoma, somatic
Genes: PTEN

## {spinal muscular atrophy, type iii, modifier of}
Genes: SMN2

## bare lymphocyte syndrome, type ii, complementation group c
Genes: RFX5

## premature ovarian failure 4
Genes: BMP15

## leukemia, acute t-cell
Genes: LMO2

## corneal endothelial dystrophy 2, autosomal recessive
Genes: SLC4A11

## progressive external ophthalmoplegia, autosomal dominant, 3
Genes: TWNK

## amyloidosis, renal
Genes: LYZ

## adult i phenotype without cataract
Genes: GCNT2

## ?lysosomal acid phosphatase deficiency
Genes: ACP2

## choriodal dystrophy, central areolar 2
Genes: PRPH2

## deafness, autosomal recessive 55
Genes: DFNB55

## mental retardation, x-linked 19
Genes: RPS6KA3

## {autism susceptibility, x-linked 1}
Genes: NLGN3

## myopathy, distal, with anterior tibial onset
Genes: DYSF

